Organism: Homo sapiens
Source: Probes & Drugs

Targets (5):
- ALDH1A1 (aldehyde dehydrogenase 1 family member A1): biochemical pActivity 4.4
- FTL (ferritin light chain): biochemical pActivity 4.4
- LEF: biochemical pActivity 4.9
- MAPT (microtubule associated protein tau): biochemical pActivity 4.85
- TSHR (thyroid stimulating hormone receptor): biochemical pActivity 4.6

Compound: WAY-297643
